Organism: Mus musculus
Source: miEAA, miRWalk GO mature

microRNAs (4):
- mmu-miR-298-5p
- mmu-mir-483
- mmu-miR-351-5p
- mmu-miR-125b-5p

microRNA set: GO0002925 positive regulation of humoral immune response mediated by circulating immunoglobulin
